Organism: Homo sapiens
Source: Gene Ontology annotations
Aspect: biological process
Evidence codes: IDA direct assay; IEA electronic annotation

Genes annotated directly (1):
- SLC11A2 (solute carrier family 11 member 2): involved in, IDA PMID:17109629; IEA

GO term: vanadium ion transport
The directed movement of vanadium (V) ions into, out of or within a cell, or between cells, by means of some agent such as a transporter or pore.
Identifier: GO:0015676
Parent terms: is a transition metal ion transport
